microRNA set: CD27 receptor binding (GO:0005175)
Species: Homo sapiens
Database: miEAA, GO Annotations indirect mature

microRNAs (15):
hsa-miR-142-5p hsa-miR-877-3p hsa-miR-6852-3p hsa-miR-1298-5p hsa-miR-6881-3p hsa-miR-340-5p hsa-miR-1276 hsa-miR-5590-3p hsa-miR-19b-3p hsa-miR-581 hsa-miR-4311 hsa-miR-3909 hsa-miR-583 hsa-miR-19a-3p hsa-miR-664a-3p
